# ZNF766 (zinc finger protein 766)

Organism: Homo sapiens
Source: ChEA3 tissue library, fibroblast
Content: genes co-expressed with the factor in samples of this tissue

Co-expressed genes (300):
ZNF713, C5AR1, FAM221A, IKZF3, ZBTB8B, MAB21L3, CA5A, SPN, KIR3DX1, FAM227A, RPS6KA5, CFAP92, CCDC122, KLRD1, ZNF793, MTRFR, TSLIG3C, SLC13A5, ACOT11, MPV17L, HAMP, RP11-307A17.2, HINFP, NOS1, PDE6A,
KCNB1, PCDHA4, SPACA6, CCL22, ZNF665, C2orf81, CAPS, PLEKHD1, ZNF383, STMND1, METTL2B, SCAND2P, NIBAN3, FRRS1L, ITGAL, SLC26A8, CTD-2521M24.4, TCF23, LRG1, SPIRE2, ZNF844, RP11-58E21.1, MCF2L2, CTCFL, ZNF765,
MYLK3, GP2, RSPH3, RP11-586D19.1, CCDC27, CDKL5, ZNF785, TRMT10B, INTU, IL10, CNKSR3, ZNF280D, NR5A2, FCAR, ZNF675, HELB, CIITA, MEFV, ZNF169, ITK, SULT2A1, AKAP5, OPRM1, AC156455.2, GYG2P1,
MYO1F, CFAP97D1, ASB3, AC008565.1, LINC02210, ATP9B, ZNF674, SYTL1, ATP10B, LRRC57, SACK1F, AC074019.2, TMEM266, DNAAF1, ZNF519, KCNG4, CYP17A1, RP11-44D5.1, BDH1, CATSPERG, NOPCHAP1, ZFP14, RP5-1000K24.2, AIRE, C6orf141,
WNT9B, SLFN12L, TNFRSF9, CEACAM22P, HTN1, YWHAQP5, CCDC88B, ZNF556, C2orf92, CCDC30, ZNF562, CFAP221, SH2D3A, RP11-52B19.10, ZNF891, DHODH, SFXN2, ACACB, SCN3B, NCCRP1, RPS6KL1, MGC2752, MORN3, STAP2, CFAP69,
ZNF154, LRTOMT, SEC14L4, ASB18, EPB41L4A, EYS, BICDL1, CMB9-22P13.1, ETF1P2, CCDC125, FCRL2, ZNF788P, SLC52A1, L2HGDH, CYP8B1, PTGES3L, ZNF587, RP11-153M7.3, RP11-169L17.3, DRC8, FAM228B, C12orf60, LINC03042, HERC2P5, SIGLEC10,
AK7, POU2AF1, XKR9, RP11-583F2.1, RASGRP3, KCTD19, GABPB2, SLC60A1, RNFT2, ATCAY, ZNF506, VAV1, TERB1, GNG4, HERC2P8, DMAC2L, OPRD1, SLC36A2, RNF125, FBXO24, CHST6, ZNF850, KCNH6, C4orf36, SEC14L6,
ZNF442, ZNF814, C15orf40, TMEM212, RPP14, ATP1A4, UBAP1L, MDM4, PIGR, MTO1, PRND, BCAS4, TAF8, SENP7, ZNF8, C4BPB, NCMAP, CASP10, GNRHR2, TRIM73, FUT1, BAZ2B, SNX29P2, ADAMTSL3, PGM5P2,
LA16C-431H6.6, PCDHA9, GPR155, SPINK9, ZBTB3, NLRP12, PSPN, NPHS1, ANKLE1, PRRG4, FBXL20, LRIG2, MAPKAPK5, RP11-346I3.2, TTYH1, CCNB3P1, AC016712.1, ZBTB43, GLIPR1L2, UNC13C, MYCBPAP, BNIP3P28, PRAM1, CYP1A2, TMEM191C,
ARL11, TRAPPC2, SERPINA10, ABCA13, GUSBP2, SPATA6L, FSIP2, REXO1L1P, HSD17B13, CLEC7A, ABHD1, TMEM192, RDH13, TMEM105, PCDHB11, WDPCP, STKLD1, FRK, SCIMP, TBX6, NEK5, TOGARAM2, CTC-281F24.3, RP11-339B9.1, GOSR1,
CR1, KLC3, ASTN2, RP13-130D24.1, TMEM145, MBD5, OR1AB1P, TYW5, RRN3P1, ZNF382, FN3K, NMNAT1, POLR2J3, AC063976.7, ODF2L, ACAP1, PINLYP, RP11-486A14.1, NKTR, AMD1P4, SLC35E3, CRIPTO3, COX18, XPNPEP3, DNAH17,
NLRC3, RP11-111M22.2, AGO3, PAAF1, TLCD3B, PPP5D1P, SCARF1, P2RX5-TAX1BP3, ZNF829, MIPOL1, HSH2D, ZIK1P1, GEMIN6, DGKB, CTD-2554C21.2, ZNF283, GVQW1, MTCO3P21, CLNK, EFHC1, IGSF6, FBXW10, OR7D2, TRPM3, ATP6V0D2
